intellectual developmental disorder with seizures and dysmorphic facies
Xenopus laevis, Alliance of Genome Resources disease annotations

An autosomal dominant intellectual developmental disorder characterized by mildly impaired intellectual development, learning difficulties, and early-onset seizures that are well controlled by medication that has material basis in heterozygous mutation in the UNC13A gene on chromosome 19p13.

Identifier: DOID:0061254
Parent terms: is a autosomal dominant intellectual developmental disorder
Evidence codes: IEA electronic annotation

Associated genes (2):
- unc13a.L (unc-13 homolog A L homeolog): implicated via orthology, IEA based on UNC13A (Hsa)
- unc13a.S (unc-13 homolog A S homeolog): implicated via orthology, IEA based on UNC13A (Hsa)
